# Achondroplasia

Organism: Homo sapiens
Source: Harmonizome dataset DisGeNET Gene-Disease Associations
Set type: disease
Association: gene-disease associations curated from genetic association studies
Measurement: genetic association by data aggregation from genome-wide association and other genetic association studies

An osteochondrodysplasia that results_in dwarfism which has_material_basis_in abnormal ossification of cartilage in located_in long bone. (Human Disease Ontology, DOID_4480)

Genes (45):
ACAN, AGT, ARID1B, BCL2, CAV1, CCND1, CNP, COL10A1, COL2A1, CYP2C19, DCN, EDN3, EPHB2, EVC, FGF1, FGF2, FGFR2, FGFR3, GH1, GRB10, HDAC6, IFT20, IGF1, IL17A, IL36RN,
LEMD3, MAPK1, MAPK3, MSX1, NLRP3, NPPC, NPR2, POU1F1, PTH, PTHLH, PTRH1, SHOX, SLC20A1, SNAI1, SPRED2, STAT1, STAT5A, STAT5B, TNF, TP63

Link: https://www.disgenet.org/browser/0/1/0/C0001080
